Gene list: GOBP_MUSCLE_CELL_DIFFERENTIATION
Species: Homo sapiens
Database: MSigDB 2026.2.Hs, GO biological process
Description: muscle cell differentiation
Exact source: GO:0042692

Members (373):
NOTCH1, NKX2-5, BMP2, RPLP1, RPL23A, RPL18, TMEM182, MIR195, FHL2, MECP2, KAT2A, KCNH1, RPL13A, DAG1, TBX5, NINJ1, ACVR1, PDGFB, CTH, ACTN2, RPL35A, PRDM16, WNT5B, PDLIM5, CASQ1,
RPL10A, IRX3, CFLAR, MYPN, MYH11, SGCZ, KLHL41, MIR125B1, MIR19A, SIX4, MAPK14, GSK3A, MIR208A, MIR424, MESP1, TNNT2, MYL2, EDNRB, ASB2, CD9, KDM1A, ADGRB3, LRRC10, HDAC9, MYEF2,
RPL35, MIR133A1, GATA4, TMOD2, DOCK1, FBXO40, TCF23, KLHL40, CBY1, BDNF, POPDC1, DOCK5, ACTN3, NOTCH4, ANK2, LAMC1, SIRT6, LMOD3, CCNB1, ACTN1, ARRB2, HEY2, MIR15B, BMPR1A, RPL18A,
RPL27, RBM24, KRT8, CASP3, MEGF10, MYBPC2, SRF, CSRP3, ACTC1, BIN1, RPL24, MIR222, PDGFRB, ADGRB1, MAPK11, RPL11, CSRP2, ADAMTS15, MYOM2, TPM1, TMOD1, MYOZ1, MYOZ2, ATP11A, RPL36,
PPARA, RPL39, PRKD1, GSK3B, SPEG, MIR221, MRTFB, ADM, DMPK, RPL3L, CNTNAP1, MYL9, HEY1, MYORG, RGS4, CTDP1, SOX6, MIR23A, RPL36A, FER1L5, LBX2, SYNPO2L, MRTFA, CAPN2, RPL9,
NPPA, MYH6, TNNT3, FBXO22, CHRNB1, RPLP2, IGF2, RPL37, PAK1, SHH, RYR1, LAMB1, FOXP1, PIAS1, ALPK2, HES1, KDM6B, MYOD1, PROX1, FZD7, BHLHA15, SMARCD3, HDGFL2, TBX2, MAPK12,
NRG1, ISL1, MIR140, ITGA8, MDM2, RAMP2, OR10J5, LMOD1, RPL15, RCAN1, EFEMP2, ITGB1, ACTA1, IGF1, NEURL2, MYF5, AKAP6, NOTCH2, GREM1, CYP26B1, WNT3A, GPER1, NACA, LAMA2, UBA52,
WT1, ADAMTS5, RIPOR2, KRT19, MIR199A1, NFATC1, CACYBP, RPL32, MIR590, MYBPC3, LAMA1, BHLHE41, CHUK, CAV3, MMP14, SYNE1, RPL31, ZNHIT1, ENG, SCUBE3, ADAM12, SLC8A1, MIR22, KIT, DKK1,
RPLP0, MIR145, MIR200B, SORT1, QKI, RPL21, FLNC, ERVW-1, G6PD, CD53, TMEM119, NEBL, RPL8, CXADR, EHD1, PGM5, WDR1, RPL34, FOXO4, PTBP1, MEIS1, ZBED6, MYBPC1, PDCD4, RPL13,
SKI, PLEKHO1, PTGFRN, MTLN, RPL41, MIR499A, CCNT2, AVPR1A, RPL4, MEF2C, RPL7A, SORBS2, HDAC5, CEACAM5, PLEC, PPP3CA, MYBPH, SCUBE1, TGFB1, FRS2, AKIRIN2, XBP1, MIR1-1, TBX18, APLNR,
RPL38, TBX3, MYOZ3, TMOD4, ID2, NKX2-6, OBSCN, RPL27A, AKAP13, EFNB2, CSRP1, NFATC3, MYOM1, EHD2, TCAP, PPP3CB, NID1, DLL1, MIR26A1, MYOG, SDC1, EDN1, SELENON, GATA6, ANKRD1,
TOMM70, RORA, MIR204, SIK1, RPL5, POPDC3, RGS2, HDAC4, SOD2, SCUBE2, RPL28, ACTN4, YY1, BMP10, MIR133B, RBPMS2, RPL7, TNNT1, MIR206, LMOD2, MIR21, PRICKLE1, NRAP, RPL12, CCN3,
MYF6, RPL29, SMYD1, COL6A1, NPHS1, CACNA1H, SHOX2, CAPN3, RPL23, TTN, SEMA4C, CD81, BMP4, MAML1, CASQ2, SIRT1, FHOD3, CALR, POPDC2, RPL19, MIR18A, MIR19B1, MEF2A, RPL30, DUSP29,
DOCK2, RPL37A, MYOM3, GLMN, MYMK, RPL14, RPL17, PDGFRA, OBSL1, FGFR2, ERVFRD-1, TBX1, NOS1, RPL10, NEB, SMAD4, CDK9, MYH3, OLFM2, VEGFA, MIR100, SCGB3A1, ALPK3, MIR34A, MIR199B,
PIEZO1, MYMX, DMD, CARMN, TMOD3, FLII, FGF9, LAMB2, CAV2, EREG, EDNRA, ADPRHL1, SUPT6H, MIR24-1, RPL6, DNMT1, NFATC2, CASP7, MYLK3, RBM4, CAMK1, CDK1, MYOCD
